erythrokeratodermia variabilis et progressiva 5
Xenopus tropicalis, Alliance of Genome Resources disease annotations

An erythrokeratodermia variabilis that has material basis in homozygous mutation in the KRT83 gene on chromosome 12q13.

Identifier: DOID:0080251
Synonyms: EKVP5
Parent terms: is a erythrokeratodermia variabilis; is a autosomal recessive disease
Evidence codes: IEA electronic annotation

Associated genes (1):
- krt59 (keratin 59): implicated via orthology, IEA based on KRT83 (Hsa)
